# NUP98

Organism: Homo sapiens
Source: miEAA, NPInter mature

microRNAs (48):
hsa-miR-340-5p, hsa-miR-424-3p, hsa-miR-488-3p, hsa-miR-524-3p, hsa-miR-548x-3p, hsa-miR-377-3p, hsa-miR-4291, hsa-miR-485-3p, hsa-miR-487a-3p, hsa-miR-548d-3p, hsa-miR-877-3p, hsa-miR-665, hsa-miR-5590-3p, hsa-miR-29b-2-5p, hsa-miR-154-3p, hsa-miR-142-3p, hsa-miR-490-3p, hsa-miR-381-3p, hsa-miR-32-3p, hsa-miR-708-3p, hsa-miR-652-3p, hsa-miR-16-1-3p, hsa-miR-29c-3p, hsa-miR-3163, hsa-miR-601,
hsa-miR-149-3p, hsa-miR-520d-3p, hsa-miR-497-3p, hsa-miR-4458, hsa-miR-15a-3p, hsa-miR-410-3p, hsa-miR-29a-3p, hsa-miR-922, hsa-miR-4500, hsa-miR-195-3p, hsa-miR-98-5p, hsa-miR-140-3p, hsa-miR-3065-3p, hsa-miR-214-3p, hsa-miR-646, hsa-miR-532-3p, hsa-miR-605-5p, hsa-miR-503-5p, hsa-miR-300, hsa-miR-205-3p, hsa-miR-761, hsa-miR-539-3p, hsa-miR-15b-3p
